Organism: Homo sapiens
Source: ChEA3 tissue library, urinary
Content: genes co-expressed with the factor in samples of this tissue

Co-expressed genes (300):
SCGB2A1, SCGB1D4, SCGB2A2, AQP5, SPDEF, BEX5, RP11-790I12.6, CPLX2, PGR, RP11-1267H10.4, RP11-793H4.1, CAMP, LEFTY1, ELAPOR1, GLYATL2, FOXA2, EYA2, RP11-704M14.2, ZNF773, MROH2A, TFF3, UGT2B11, TMPRSS11E, WIF1, SOHLH1,
SOX17, AC007136.1, KLK11, HHATL, DTNA, IHH, CCNA1, PROSER1, UGT1A6, RPL13AP17, SCGB1D1, RP11-618I10.3, RP11-468N14.7, FAM181A, RP11-468N14.5, LGALS7B, FABP12, GABRQ, OBP2B, UGT2A3, RP11-468N14.1, APOBEC1, AMBP, SACK1C, RP11-347H15.1,
S100A8, RP11-61D1.2, RP5-1025A1.2, DLX5, SCGB1D2, CRIP1, PITX1, KRT15, S100A9, CALML3, KRT4, CYMP, PGLYRP3, HS3ST6, AC007742.3, ELOCP26, FXYD6P1, RHOV, FOXN1, LGI3, STX18, GBP6, KCNH3, PRYP3, RP11-143E21.1,
CREB3L4, HES2, NXF3, RP11-468N14.09, PRY, ARSFP1, KRT13, CASP1P2, GLYATL3, VSNL1, UGT2B29P, POU2AF3, TCP11X3P, HR, ORM2, RP11-618I10.1, KLK14, MAB21L4, CDY5P, CDY9P, BARX2, ZNF750, LYPD3, ORM1, TRBV10-2,
SLC25A5P4, MYH1, SMCP, ARHGEF37, SULT2B1, PPP1R1B, OTOP3, AC073135.4, RP11-754I20.1, MYH13, DSG3, PKP1, SH3PXD2A, TMEM79, ADH7, LY6D, DUX4L7, TRIM29, RP13-644M16.4, ZBTB7B, GM2AP1, TPD52L1, MYH4, SMIM22, P2RY2,
RNASEH2CP1, SFN, DUX4L8, UGT2B10, H3C11, CYCSP6, RPS2P25, VTCN1, TMEM229B, CLDN7, CARD18, CRYBG2, RIPK3, ITIH1, MPP7, APOH, UGT2B4, FUT3, RYR1, HPX, CSTA, FABP5P7, SELENBP1, LAD1, RP11-191A15.1,
KRT5, PITPNM3, HP, AC010677.5, AC007908.1, HSPB1, AC012078.2, CARS1P2, RAB7B, RP11-368J22.2, ACTG1P12, THBS4, CLEC2A, DBX2, OR4A1P, AHSG, UGT2B28, RP11-373A6.1, LRP1, RP3-431A14.4, EPHX1, RARG, CAPS, TF, KRT16,
F2, TP53INP2, CICP19, CCNB1IP1P2, RP11-65J3.6, RP11-468N14.3, SERPINC1, VN1R21P, TRAV36DV7, CACNA1S, RAB3D, MMP28, ALOX15B, CT45A10, ANXA1, H3C4, TEX2, SYTL1, UGT2B15, TACC2, TTC22, APOA4, SI, CERS3, UGT2B17,
CYP3A4, TINCR, APOA2, CSRP3, CRABP2, LCT, RP1-20N18.10, ASPG, DUOX1, APOC3, SYT7, GUCY2D, KLK12, PRYP2, MAT1A, RPL31P53, CELSR2, TP53AIP1, UGT1A4, NOTCH1, APOA1, RP11-471M2.4, IGKV1OR9-1, INPP5D, ANXA8L1,
CYP2E1, TMPRSS11A, CARD17P, RP11-492O8.1, IGHV3-52, DEFA5, DEFA6, TAS2R60, C3P1, STXBP6, SLC40A1, PGBDF, A2ML1, DUX4L20, DUX4L22, DUX4L23, DUX4L24, VTN, DSP, ACTG1P10, OR7M1P, GALNT5, CTD-2005D20.1, TRBJ1-4, TJP3,
ALDH3B2, IGLC5, ATP2A1, CRP, ZBTB7C, DNASE1L3, LRATD1, S100A12, H3-4, ZNF185, RP5-964H19.2, BTNL3, CAPNS1P1, CASP1, DHRS3, VDAC1P6, NRAP, FABP5, PIK3R3, CRYBG1, AOPEP, XIRP2, MKNK2, DHRS7C, NBEAL2,
IGHV3OR16-8, CUL9, RIN2, CXCL17, CLCA1, AKAP19, RP6-60B16.1, SAGE1, PRKCD, MYH2, CIMAP2, TAS2R62P, RAB25, MREG, ZNF385A, FGA, FAIM2, CERS4, SLC9A3P2, RGMA, IGKV3D-20, SMARCE1P2, ELP3, APCS, GJB5

Transcription factor: ESR1 (estrogen receptor 1)
